Organism: Arabidopsis thaliana
Source: Gene Ontology annotations
Aspect: molecular function
Evidence codes: IBA biological aspect of ancestor; IEA electronic annotation

Genes annotated directly (2):
- AT4G17360 (Formyl transferase): enables, IEA; IBA
- AT5G47435: enables, IEA; IBA

GO term: formyltetrahydrofolate deformylase activity
Catalysis of the reaction: 10-formyltetrahydrofolate + H2O = (6S)-5,6,7,8-tetrahydrofolate + formate + H+.
Identifier: GO:0008864
Parent terms: is a hydrolase activity, acting on carbon-nitrogen (but not peptide) bonds, in linear amides
